HIVEP1 (HIVEP zinc finger 1)
Homo sapiens, ChEA3 tissue library, innate immunity

Content: genes co-expressed with the factor in samples of this tissue

Co-expressed genes (300):
NFKB1, RFFL, NCR3LG1, MED13, REL, NFE2L2, OTUD4, ENTPD7, BAZ1A, TANK, DENND4A, IRAK2, USP12, ATP13A3, CYLD, B4GALT5, TAB2, TRAPPC10, BTBD7, HIVEP2, FNDC3B, E2F3, ZNFX1, ELF4, SLC9A8,
NBPF19, PPTC7, INO80, SGPP2, SERPINB9, BRPF3, TP53BP2, DENND5A, LYN, NR3C1, JAK1, LRP12, PLAGL2, MTF1, UBR4, PATL1, PCGF5, SMURF1, TASOR2, ELOVL7, RP2, PPP1R15B, MORC3, RAP2C, CH17-472G23.4,
BACH1, NUP98, SLC11A2, SAMTOR, ABI1, B4GALT1, ARHGAP31, ZC3H12C, ACSL1, RNF144B, ATP2B1, PRPS1P2, ZNF800, ATXN1L, PSEN1, CLINT1, CFLAR, TBK1, RP11-8H2.1, PIK3AP1, KANK1, PALM2AKAP2, ST3GAL1, SGTB, CDK12,
PNRC1, LRCH1, PTPN1, DRAM1, TNFAIP2, EPG5, EDEM1, PAXIP1, EXOC8, GPR137B, CEP135, NIBAN1, TNFAIP3, ETV3, ALG2, STK26, RASGRP1, REST, SUSD6, PHLPP2, RFTN1, HIF1A, WAPL, GCLM, ZNF746,
DCP1A, ELF1, SLC41A2, RASSF5, PLEK, FBXL3, SIAH2, MLLT6, LIG4, PLAGL1, XRN1, SRC, ZCCHC8, CD44, FUT4, RALGAPA1P1, NAMPT, DTX3L, MCTP1, FAM107B, AC013444.1, TRAF1, TRAF3, HIPK3, MED13L,
ANKLE2, CDC14A, CYTH1, FMNL3, NFAT5, BMP6, ARL8B, RAPGEF2, SEC23IP, NOTCH2, FNIP2, ICE1, AC006449.1, AC006449.2, CDYL, BIRC2, NBN, RAB5A, BMAL2, BRAF, NONOP2, MED17, SEC24A, TFEC, PTGER4,
SRFBP1, PDE4B, SCYL2, AL034550.1, INO80D, ADNP2, DOCK4, PEAK1, SMCR8, HS3ST3B1, RPS6KA3, CCSER2, CD83, BTG1, AL109923.1, ACSL4, FBXO30, SPTY2D1, GOLGA8H, PRDM2, KDM7A, JARID2, SAV1, STX11, IMPDH1P10,
GORAB, ZNF267, VRK2, RNF111, BZW1P2, WTAP, PARP14, KDM6A, FNBP4, CNBD1, NBPF10, IL7R, FKRP, ELK1, PURB, ZBTB43, SIK3, BCL2, RPRD1B, ZC3H12A, ZNRF2, DUSP5, ZNF317, NRP2, SKIL,
KBTBD2, ATP11C, RC3H1, FMN1, UBE2Z, NFKB2, RYBP, NPLOC4, NAB1, PDE4DIP, CRYBG1, MED12, TGS1, AMMECR1L, KLF9, CLIC4, ETV6, AMPD3, ARHGEF2, KYNU, SMG1, TRIP12, ARL5B, PLSCR1, CDC73,
RP11-34E5.4, PTGER2, MALT1, XBP1, USP24, ZC3H7A, NBPF26, RELA, OTUD4P1, NOCT, GCH1, NBPF8, CASP7, DGKH, KLF13, PSTPIP2, ZXDA, DAPP1, ZHX2, TMEM123, ZC3H4, CD274, MAP3K8, SRGN, ERO1B,
CTD-2228K2.1, CYRIA, CD80, SNX9, CANT1, TMEM39A, PRKAA1, ABL2, PPP1R18, ZFC3H1, TMEM185B, RP11-288H12.3, BRCA2, CHST2, STAT3, SAMD4B, IFIT5, PIM3, ATXN7, BLTP3A, SOD2, MAML2, MGAT2, AFTPH, NUP153,
CH507-9B2.1, IL1R1, MAML1, ADORA2A, IMPA1, DSE, ADGRE2, HEATR6, APOL6, CHM, RNF19B, CHUK, USP15, EPC2, TRGV5, SLK, RUBCN, ZDHHC5, RP5-1142J19.2, BTG3, N4BP1, CCNYL1, PIK3R5, STK17A, AEBP2
